# CUL4B (cullin 4B)

Organism: Homo sapiens
Source: ChIP-Atlas target genes
Method: ChIP-seq peaks within 1 kb of the transcription start site, averaged over public experiments; at most 1,000 genes are listed

Genes ranked by mean peak score (27):
- RPS29 (ribosomal protein S29)
- H2BC4 (H2B clustered histone 4)
- H2AC6 (H2A clustered histone 6)
- RTEL1 (regulator of telomere elongation helicase 1)
- H4C3 (H4 clustered histone 3)
- GTF2H4 (general transcription factor IIH subunit 4)
- ARHGEF35 (Rho guanine nucleotide exchange factor 35)
- GSTA4 (glutathione S-transferase alpha 4)
- ZNF76 (zinc finger protein 76)
- PRDM6 (PR/SET domain 6)
- H4C8 (H4 clustered histone 8)
- HNRNPH1 (heterogeneous nuclear ribonucleoprotein H1)
- H4C15 (H4 clustered histone 15)
- H4C14 (H4 clustered histone 14)
- IPO4 (importin 4)
- PAFAH2 (platelet activating factor acetylhydrolase 2)
- DYRK1B (dual specificity tyrosine phosphorylation regulated kinase 1B)
- AARS2 (alanyl-tRNA synthetase 2, mitochondrial)
- PPDPF (pancreatic progenitor cell differentiation and proliferation factor)
- PSMA5 (proteasome 20S subunit alpha 5)
- PPIL1 (peptidylprolyl isomerase like 1)
- NUF2 (NUF2 component of NDC80 kinetochore complex)
- BRPF3 (bromodomain and PHD finger containing 3)
- PXT1 (peroxisomal testis enriched protein 1)
- OGFOD2 (2-oxoglutarate and iron dependent oxygenase domain containing 2)
- KCTD20 (potassium channel tetramerization domain containing 20)
- ARHGAP39 (Rho GTPase activating protein 39)
